Organism: Gallus gallus
Source: Gene Ontology annotations
Aspect: biological process
Evidence codes: IBA biological aspect of ancestor; IEA electronic annotation

Genes annotated directly (4):
- AMD1 (adenosylmethionine decarboxylase 1): involved in, IEA
- ODC (ornithine decarboxylase): involved in, IEA
- SMS: involved in, IEA; IBA
- SRM (spermidine synthase): involved in, IEA

GO term: spermine biosynthetic process
The chemical reactions and pathways resulting in the formation of spermine, a polybasic amine found in human sperm, in ribosomes and in some viruses and involved in nucleic acid packaging.
Identifier: GO:0006597
Synonyms: spermine anabolism; spermine biosynthesis; spermine formation; spermine synthesis
Parent terms: is a polyamine biosynthetic process; is a spermine metabolic process
